Organism: Homo sapiens
Source: Enrichr library Rare Diseases AutoRIF ARCHS4 Predictions
Set type: genes associated with a disease
Resource: https://amp.pharm.mssm.edu/geneshot/

Genes (200):
ACIN1, PPP6R1, ARAP1, SBF1, C4BPA, TMBIM1, TBC1D2B, SLC12A4, CNOT12, TDO2, SLC39A7, BAG6, RAB5C, SKI, MOGS, C1S, SDF4, SLC22A1, PPP1R9B, GPT, MYH9, AKR1C4, PLEKHM2, MTND4P20, GANAB,
CTDSP1, SCAF1, RP5-966M1.6, CLPTM1, RPS6KA4, MINK1, MGAT4B, KHNYN, SZRD1, CENPB, GRINA, INPPL1, CSNK1G2, MAPKAPK2, APOA5, NFE2L1, MAN1B1, PTPN23, ANKRD52, EPHX1, AKT1, CDC42BPB, LRP10, ITIH4, RRBP1,
FTCD, SUPT6H, CPB2, APH1A, HSD17B6, TLN1, C4A, OGFR, F9, SURF4, PPP6R2, CLUH, PCYT2, WDR81, ACSM5, MAN2C1, ATXN2L, CFH, FLII, ITIH1, POR, KLF16, C9, FURIN, MAT1A,
C1RL, SKIC2, PIEZO1, CHPF2, P4HB, COL18A1, AGPAT3, PHRF1, ZNF865, TFE3, ERGIC1, ZSWIM8, LRP5, SUN2, MBL2, PACSIN2, SLC2A2, CERS2, PLG, ARHGEF2, RP11-958N24.1, SLC38A10, FLNA, ATRN, TMEM127,
AFM, REXO1, LMF2, ANAPC2, LAMP1, ZDHHC5, ARG1, SEC16B, C1R, INTS1, HPR, TAOK2, CLCN7, NAGLU, HDLBP, LASP1, FAM120A, SLC4A2, PRRC2A, SH3BP5L, CIC, DPYS, H6PD, NUCB1, TBC1D9B,
C8A, PCNX3, PRKCSH, C8B, GNB2, LENG8, LAMB2, PPP1R12C, NOP9, UGT1A4, DNAJC5, ANGPTL3, SLCO1B1, CAPNS1, ADH1A, PNPLA6, GAK, LRP1, SEC61A1, NDST1, FBRS, CAMTA2, XAB2, PLXNB2, ANXA11,
GAA, UPF1, INF2, GYS2, EIF4G1, TGOLN2, TMEM63B, CYP2C9, EML3, WDTC1, ORM2, RUSF1, UGT2B7, PKD1P1, KDM5C, PC, TPCN1, BLTP2, MYO9B, RAB35, ALDH4A1, DNM2, GNAI2, ABCG8, SEPTIN9,
NCOR2, KLF13, ACTN4, TMEM259, SEC16A, SMG5, APOC4-APOC2, ORM1, PRKACA, HAO1, ARHGEF11, CMTR1, CFHR5, ZYX, ATXN7L3, MGAT1, ERF, CYP2C8, AOX1, RXRA, C6, STAT6, ZC3H7B, ISY1-RAB43, WDR1

Gene list: Spontaneous coronary artery dissection
